# G92081HT

Organism: Homo sapiens
Source: Harmonizome dataset GlyGen Glycosylated Proteins
Set type: glycan
Association: protein-ligand (chemical) associations curated from protein association studies
Measurement: association by literature curation

Genes (30):
FMOD, CD24, CLU, PLAT, AHSG, CP, CADM1, BGN, ITGA2, LAMP2, CPB2, SERPING1, ORM1, HP, ENPP1, PTGDS, APOD, SERPINA3, ITIH4, ITIH1, LAMP1, SERPINA4, PIGR, KNG1, SERPINA1,
ORM2, LAMC1, HPX, APOH, CD59

Link: https://glygen.org/glycan/G92081HT
